Organism: Homo sapiens
Source: Harmonizome dataset GeneRIF Biological Term Annotations
Set type: biological term
Association: gene-biological term associations from literature-supported statements describing functions of genes
Measurement: association by literature curation

Genes (47):
AR, SHOX, FSHR, SHBG, CBX2, RXYLT1, FGF9, GHRL, LHCGR, AZIN2, DHH, ZFPM2, CYP11A1, TAC3, SOX9, CALM1, CDH1, SFTPA1, GNRH1, AMH, ALPP, GAL, CRPPA, ESR2, PCDH19,
SMARCB1, NGF, KIT, INHBB, MAP3K1, COL1A1, NR5A1, WT1, IGF1, AMHR2, SRY, POU5F1, FSTL3, POR, LHB, CDH2, KISS1R, BMPR1B, GATA4, NUCB2, RETN, SDC3

Gene set: gonadal
